autosomal dominant intellectual developmental disorder 31
Xenopus laevis, Alliance of Genome Resources disease annotations

An autosomal dominant intellectual developmental disorder that has material basis in an autosomal dominant mutation of the PURA gene on chromosome 5q31.3.

Identifier: DOID:0070061
Synonyms: autosomal dominant mental retardation 31; autosomal dominant non-syndromic intellectual disability 31; GLOBAL DEVELOPMENTAL DELAY-VISUAL ANOMALIES-PROGRESSIVE CEREBELLAR ATROPHY-TRUNCAL HYPOTONIA SYNDROME; MRD31; NEDRIHF; neurodevelopmental disorder with neonatal respiratory insufficiency, hypotonia, and feeding difficulties
Parent terms: is a autosomal dominant intellectual developmental disorder
Evidence codes: IEA electronic annotation

Associated genes (1):
- pura.L (purine-rich element binding protein A L homeolog): implicated via orthology, IEA based on PURA (Hsa)
